# threonyl-tRNA aminoacylation

Organism: Xenopus tropicalis
Source: Gene Ontology annotations
Aspect: biological process
Evidence codes: IBA biological aspect of ancestor; IEA electronic annotation; ISS sequence or structural similarity

The process of coupling threonine to threonyl-tRNA, catalyzed by threonyl-tRNA synthetase. The threonyl-tRNA synthetase is a class-II synthetase. The activated amino acid is transferred to the 3'-OH group of a threonine-accetping tRNA.

Genes annotated directly (3):
- tars1 (threonyl-tRNA synthetase 1): acts upstream of or within, IEA | involved in, IBA
- tars2 (threonyl-tRNA synthetase 2, mitochondrial): acts upstream of or within, IEA | involved in, IBA
- tars3 (threonyl-tRNA synthetase 3): acts upstream of or within, IEA; ISS | involved in, IBA

Identifier: GO:0006435
Parent terms: is a tRNA aminoacylation for protein translation
